Gene set: Cytokines and inflammatory response
Species: Homo sapiens
Database: Harmonizome dataset WikiPathways Pathways 2024
Link: https://www.wikipathways.org/pathways/WP530.html
Set type: pathway
Association: protein-pathway associations from curated pathways
Measurement: association by literature curation

Genes (26):
- IL4 (interleukin 4)
- IL12B (interleukin 12B)
- TGFB1 (transforming growth factor beta 1)
- IL10 (interleukin 10)
- IL13 (interleukin 13)
- IL1A (interleukin 1 alpha)
- CSF1 (colony stimulating factor 1)
- IFNB1 (interferon beta 1)
- IL15 (interleukin 15)
- IL7 (interleukin 7)
- IL3 (interleukin 3)
- HLA-DRB1 (major histocompatibility complex, class II, DR beta 1)
- IL11 (interleukin 11)
- IL5 (interleukin 5)
- PDGFA (platelet derived growth factor subunit A)
- CD4 (CD4 molecule)
- CSF2 (colony stimulating factor 2)
- CXCL2 (C-X-C motif chemokine ligand 2)
- HLA-DRA (major histocompatibility complex, class II, DR alpha)
- TNF (tumor necrosis factor)
- IL6 (interleukin 6)
- CSF3 (colony stimulating factor 3)
- IFNG (interferon gamma)
- IL2 (interleukin 2)
- IL1B (interleukin 1 beta)
- CXCL1 (C-X-C motif chemokine ligand 1)
